Organism: Mus musculus
Source: Alliance of Genome Resources disease annotations
Evidence codes: IEA electronic annotation; TAS traceable author statement

Associated genes (1):
- Hesx1 (homeobox gene expressed in ES cells): implicated, TAS (Hesx1<tm3Jpmb>) PMID:19093031; TAS (Hesx1<tm1Icar>) PMID:9620767; TAS (Hesx1<tm1Icar>) PMID:10626545; 1 more | implicated via orthology, IEA based on HESX1 (Hsa)

Further genes annotated to more specific terms (2):
- Nfix (nuclear factor I/X)
- Pax6 (paired box 6)

Disease: septooptic dysplasia
A syndrome characterized by the classical triad of optic nerve hypoplasia, pituitary gland hypoplasia and midline brain defects that has material basis in heterozygous, homozygous, or compound heterozygous mutation in the homeobox gene HESX1 on chromosome 3p14.
Identifier: DOID:0060857
Synonyms: De Morsier syndrome; septo-optic dysplasia; septooptic dysplasias; septo-optic dysplasia sequence; septo optic dysplasia with growth hormone deficiency; SOD
Parent terms: is a autosomal genetic disease; is a syndrome; is a Nervous System Malformations
Child terms with annotated genes: Marshall-Smith syndrome (1); bilateral optic nerve hypoplasia (1)
